GO term: GCU codon-amino acid adaptor activity
Species: Drosophila melanogaster
Database: Gene Ontology annotations
Description: A triplet codon-amino acid adaptor activity that recognizes a GCU codon.
Identifier: GO:0033453
Synonyms: GCT codon-amino acid adaptor activity
Parent terms: is a triplet codon-amino acid adaptor activity
Aspect: molecular function
Evidence codes: ISM sequence model

Genes annotated directly (12):
- tRNA:Ala-AGC-1-1 (transfer RNA:Alanine-AGC 1-1): enables, ISM PMID:26673694
- tRNA:Ala-AGC-2-1 (transfer RNA:Alanine-AGC 2-1): enables, ISM PMID:26673694
- tRNA:Ala-AGC-2-10 (transfer RNA:Alanine-AGC 2-10): enables, ISM PMID:26673694
- tRNA:Ala-AGC-2-11 (transfer RNA:Alanine-AGC 2-11): enables, ISM PMID:26673694
- tRNA:Ala-AGC-2-2 (transfer RNA:Alanine-AGC 2-2): enables, ISM PMID:26673694
- tRNA:Ala-AGC-2-3 (transfer RNA:Alanine-AGC 2-3): enables, ISM PMID:26673694
- tRNA:Ala-AGC-2-4 (transfer RNA:Alanine-AGC 2-4): enables, ISM PMID:26673694
- tRNA:Ala-AGC-2-5 (transfer RNA:Alanine-AGC 2-5): enables, ISM PMID:26673694
- tRNA:Ala-AGC-2-6 (transfer RNA:Alanine-AGC 2-6): enables, ISM PMID:26673694
- tRNA:Ala-AGC-2-7 (transfer RNA:Alanine-AGC 2-7): enables, ISM PMID:26673694
- tRNA:Ala-AGC-2-8 (transfer RNA:Alanine-AGC 2-8): enables, ISM PMID:26673694
- tRNA:Ala-AGC-2-9 (transfer RNA:Alanine-AGC 2-9): enables, ISM PMID:26673694
